GO term: zonula adherens
Species: Bos taurus
Database: Gene Ontology annotations
Description: A cell-cell adherens junction which forms a continuous belt near the apex of epithelial cells.
Identifier: GO:0005915
Synonyms: adhesion belt; belt desmosome; intermediate junction; zonula adhaerens
Parent terms: is a adherens junction; part of apical junction complex
Aspect: cellular component
Evidence codes: IBA biological aspect of ancestor; IDA direct assay; IEA electronic annotation; ISS sequence or structural similarity

Genes annotated directly (4):
- ACTN1 (actinin alpha 1): located in, ISS
- JUP (junction plakoglobin): located in, IDA PMID:3530498
- NECTIN2 (nectin cell adhesion molecule 2): located in, IEA
- PLEKHA7 (pleckstrin homology domain containing A7): is active in, IBA
